UBR4
Homo sapiens, miEAA, NPInter mature

microRNAs (8):
hsa-miR-212-5p, hsa-miR-378a-5p, hsa-miR-132-3p, hsa-miR-26a-2-3p, hsa-miR-185-3p, hsa-miR-223-3p, hsa-miR-877-3p, hsa-miR-129-5p
